Organism: Homo sapiens
Source: DSigDB
Evidence: ChEMBL activity

Targets (8):
- ALDH1A1 (aldehyde dehydrogenase 1 family member A1): Potency 398.1 nM; Potency 1000.0 nM
- ALOX15 (arachidonate 15-lipoxygenase): Potency 158.5 nM
- CYP3A4 (cytochrome P450 family 3 subfamily A member 4): Potency 1995.3 nM
- HPGD (15-hydroxyprostaglandin dehydrogenase): Potency 2818.4 nM; Potency 891.3 nM
- HSD17B10 (hydroxysteroid 17-beta dehydrogenase 10): Potency 1258.9 nM; Potency 125.9 nM
- MAPK1 (mitogen-activated protein kinase 1): Potency 10000.0 nM
- MAPT (microtubule associated protein tau): Potency 1412.5 nM; Potency 14125.4 nM
- TP53 (tumor protein p53): Potency 5011.9 nM

Compound: Chloranil
